Organism: Rattus norvegicus
Source: miEAA, KEGG mature

microRNAs (45):
- rno-let-7a-5p
- rno-miR-1-3p
- rno-miR-106b-5p
- rno-miR-125a-5p
- rno-miR-132-3p
- rno-miR-133a-3p
- rno-miR-144-3p
- rno-miR-146a-5p
- rno-miR-15b-5p
- rno-miR-16-5p
- rno-miR-181a-5p
- rno-miR-199a-5p
- rno-miR-19b-3p
- rno-miR-200a-3p
- rno-miR-200b-3p
- rno-miR-200c-3p
- rno-miR-206-3p
- rno-miR-21-3p
- rno-miR-21-5p
- rno-miR-212-3p
- rno-miR-214-3p
- rno-miR-216a-5p
- rno-miR-221-3p
- rno-miR-222-3p
- rno-miR-26a-5p
- rno-miR-26b-5p
- rno-miR-290
- rno-miR-29a-3p
- rno-miR-30a-5p
- rno-miR-30b-5p
- rno-miR-30c-1-3p
- rno-miR-30c-5p
- rno-miR-320-3p
- rno-miR-322-5p
- rno-miR-338-3p
- rno-miR-34a-3p
- rno-miR-34a-5p
- rno-miR-351-5p
- rno-miR-363-3p
- rno-miR-378a-3p
- rno-miR-384-5p
- rno-miR-429
- rno-miR-664-3p
- rno-miR-93-5p
- rno-miR-9a-5p

microRNA set: Prostate cancer
